normal growth on etoposide
Schizosaccharomyces pombe, PomBase single-locus phenotype annotations

A phenotype in which vegetative cell population growth is normal (i.e. indistinguishable from wild type) in a medium containing etoposide.

Identifier: FYPO:0006150
Synonyms: normal cell population growth in presence of etoposide; normal cell population growth on etoposide; normal vegetative cell population growth on etoposide
Parent terms: is a normal vegetative cell population growth

Genes whose perturbation gives this phenotype (2):
- rrp1 (ATP-dependent DNA helicase): rrp1delta (deletion, cell growth assay) PMID:28552615
- rrp2 (DNA translocase/ SUMO-targeted ubiquitin ligase E3): rrp2deltaRING (partial_amino_acid_deletion, Not assayed or wild type, cell growth assay) PMID:28552615; rrp2-2CA (amino_acid_mutation, Not assayed or wild type, cell growth assay) PMID:28552615
